positive regulation of intermediate filament depolymerization
Canis lupus familiaris, Gene Ontology annotations

Any process that activates or increases the frequency, rate or extent of intermediate filament depolymerization.

Identifier: GO:0030844
Synonyms: up regulation of intermediate filament depolymerization; up-regulation of intermediate filament depolymerization; upregulation of intermediate filament depolymerization
Parent terms: is a regulation of intermediate filament depolymerization; is a positive regulation of cytoskeleton organization; is a positive regulation of protein depolymerization
Regulates: positively regulates intermediate filament depolymerization
Aspect: biological process
Evidence codes: IBA biological aspect of ancestor; IEA electronic annotation

Genes annotated directly (1):
- NES (nestin): involved in, IBA; IEA
